Organism: Bos taurus
Source: Gene Ontology annotations
Aspect: biological process
Evidence codes: IEA electronic annotation

Genes annotated directly (2):
- KHK (ketohexokinase): involved in, IEA
- ALDOB (aldolase, fructose-bisphosphate B): involved in, IEA

Further genes annotated to more specific terms (2):
- SORD (sorbitol dehydrogenase)
- TKFC (triokinase and FMN cyclase)

GO term: fructose metabolic process
The chemical reactions and pathways involving fructose, the ketohexose arabino-2-hexulose. Fructose exists in a open chain form or as a ring compound. D-fructose is the sweetest of the sugars and is found free in a large number of fruits and honey.
Identifier: GO:0006000
Synonyms: fructose metabolism
Parent terms: is a hexose metabolic process
Child terms with annotated genes: fructose catabolic process (2); fructose biosynthetic process (1)
